Organism: Homo sapiens
Source: Enrichr library BioPlex 2017
Set type: proteins that physically interact with the named protein or belong to its complex
Resource: http://bioplex.hms.harvard.edu/

Genes (16):
SLC9A1, ALG8, GCC2, GOLGA5, STX18, TRPM4, STX5, CXCR4, CENPH, TMEM214, CTDNEP1, COPG1, PLD2, BNIP1, PIGA, FBXO11

Gene set: CCDC107
